lead ion binding
Pseudomonas aeruginosa PAO1, Gene Ontology annotations

Binding to lead (Pb) ions.

Identifier: GO:0032791
Parent terms: is a metal ion binding
Aspect: molecular function
Evidence codes: IBA biological aspect of ancestor

Genes annotated directly (1):
- PA0279 (transcriptional regulator): enables, IBA
